Transcription factor: BARX1 (BARX homeobox 1)
Species: Homo sapiens
Database: ChEA3 tissue library, endocrine glands
Content: genes co-expressed with the factor in samples of this tissue

Co-expressed genes (300):
TMSB4XP6, SKOR2, LRP4, KRT8P14, GSX2, KRT222, PDZRN4, TTC9, LHX2, KRT19, RP3-363L9.1, DEFB103B, RAET1L, DEFB103A, SORCS2, C3orf36, MEGF11, RPL7P35, CHST2, RHOT1P1, RP11-166O4.4, CTXN1, MTCL2, CLPSL1, LDLRAD4,
HCG4P8, RP11-216L13.17, CCND1, MALL, ATP5MKP1, FURIN, PPP1R1A, KRT8P28, PSAPL1, PHB1P1, H1-9P, ATP11A, RFC3P1, PKP1, BRD9P2, FAM90A25P, GIPC1, PCDHGB5, RP11-247C2.1, SEC14L2, RP11-350O14.18, MDFI, BTNL10P, SERINC2, KRT8P9,
GRIK3, KRTAP2-2, ATP13A2, SPINT1, SFN, GAS6, RP11-49P4.7, RP13-672B3.2, AC008265.2, KRT6C, GAL, CAPN1, KRT18P27, DNTT, GPR15LG, CRB3, IGSF8, AC142525.1, KRT18P35, KRT7, KRT8, TBC1D3C, TNIP1, HS6ST2, DAB2IP,
RP11-277I20.3, JUP, BCL9P1, RP11-688H10.1, PCDH1, DUOX2, PITPNM1, IL23A, TEAD3, CYSLTR2, ATP12A, POM121L8P, ADAMTS18, AC008132.14, CERCAM, TRPC5, EGFEM1P, PERP, LAMC2, ESR1, PMEPA1, LINC00328-2P, PCDHGA2, FZD10, KRT6A,
MS4A12, CLDN4, MISP, IGSF1, PCDHA7, CDK2AP2P2, TMEM238, RP11-757O6.6, KRT8P26, KRT8P11, FGF1, CST6, SNX18P13, PLCD1, AC136896.2, TP53I3, B3GALT6, GNB2, TICAM1, P3H3, CAPNS1, ALOX15B, SACK1H, KRT18P32, ERVV-2,
MUC22, HOMER3, ASS1P11, ZNF486, LMTK3, LMCD1, NANOGP4, CTSB, SHKBP1, SLC7A2, KRT8P23, RP3-426I6.2, SRIP3, ST6GALNAC3, TNFSF18, PPARD, HRAS, LSR, MAP4, SHB, XXBAC-B444P24.10, CCDC92, RPS2P39, NKX2-8, DBN1,
IKZF2, EFHD1, NBL1, RFPL4AP6, RP11-886H22.1, AE000661.36, LAMP3, FAM171A2, DHRS3, PRR18, S100A6, ANKRD20A11P, MRGPRE, SH2D4A, SPRED2, P4HA2, RP11-44N17.2, PLEKHN1, ERBB2, NDUFB10P2, C5orf46, GRHL3, MAPK13, SPANXN5, KCNK15,
PPP1R14BP5, KRT17, C19orf33, HLA-G, F2RL1, GNAI2, CD151, ARNT2, AC234582.2, KRT8P1, KRT18P28, ST14, PTK7, TMEM54, PDGFB, CGNL1, MGAT4B, RAB25, KIF1C, ISM2, CD248, ZBTB42, CTAGE6, FLOT2, NAV2,
PSG1, CPTP, GRIK5, TNK1, GJA4, CLDN7, PRSS8, SLIT1, TGFB1, GNB1, SDF4, PCDHGA7, MAL, CCT4P2, OCLN, WFDC10B, SEL1L3, CRYBG2, CDK18, PIP5K1C, RTKN, PCDHGB1, GUCY2D, RP11-1G11.2, DDR1,
RPL19P14, CENPB, ASIC2, GJB3, PLAAT1, RP11-553D4.2, NELL2, ZCCHC12, FBLIM1, FSCN2, PTPRF, CLDN9, RNF187, PPM1J, OR7E13P, EFEMP2, SMPD2, TMEM108, S100A11, PRR36, ENO2, SERPINE1, KRT18P19, ESYT1, NKX2-2,
ITPKC, DPYSL3, PYGB, CCL7, ARTN, PCDHGB2, ITGB6, SPATS2L, CCNA1, PPIAP26, IL1RN, PDLIM7, SPRYD3, PRKCSH, TRIM47, BTC, SOWAHB, PCP4L1, FAM89B, ESPNP, ZYX, SH3BP5L, NIPAL3, NPY4R, CA12,
NECTIN2, PTMS, KRT18, CDC42EP2, S100A10, CHST14, ANGPTL4, AP1M2, UBTD1, AC026348.1, RPS15AP36, GSTP1, FGF16, SH3GL1, SSH3, PFKL, SLC35C1, KRTAP2-3, PTP4A3, ST8SIA2, ITM2C, MYH14, BOK, RP11-12D24.6, ANXA2
